TNF/IL-10 release (TNF/IL10 rele)
Therapeutic Target Database, clinical trial target



Drugs by highest clinical status
Phase 2: PUR-0110 (modulator)
